Organism: Sus scrofa
Source: Gene Ontology annotations
Aspect: biological process
Evidence codes: ISS sequence or structural similarity

Genes annotated directly (1):
- KCNB1 (potassium voltage-gated channel subfamily B member 1): involved in, ISS

GO term: positive regulation of norepinephrine secretion
Any process that increases the frequency, rate or extent of the regulated release of norepinephrine.
Identifier: GO:0010701
Parent terms: is a regulation of norepinephrine secretion; is a positive regulation of catecholamine secretion
Regulates: positively regulates norepinephrine secretion
